immunodeficiency 20
Rattus norvegicus, Rat Genome Database disease ontology annotations

A primary immunodeficiency disease characterized by a defect in spontaneous NK cell cytotoxicity that has material basis in homozygous or compound heterozygous mutation in the FCGR3A gene on chromosome 1q23.3.

Identifier: DOID:0111941
Synonyms: autosomal recessive primary immunodeficiency with defective spontaneous natural killer cell cytotoxicity; autosomal recessive primary immunodeficiency with defective spontaneous NK cell cytotoxicity; CD16 deficiency; IMD20
Parent terms: is a autosomal recessive disease; is a primary immunodeficiency disease
Evidence codes: ISO sequence orthology

Genes annotated directly (1):
- Fcgr3a (Fc gamma receptor 3A): ISO from OMIM; ISO from ClinVar PMID:25741868
